Organism: Drosophila melanogaster
Source: Gene Ontology annotations
Aspect: biological process
Evidence codes: IEA electronic annotation; TAS traceable author statement

Genes annotated directly (2):
- TyrRS: involved in, TAS PMID:26761199; IEA
- TyrRS-m: involved in, TAS PMID:26761199; IEA

GO term: tyrosyl-tRNA aminoacylation
The process of coupling tyrosine to tyrosyl-tRNA, catalyzed by tyrosyl-tRNA synthetase. The tyrosyl-tRNA synthetase is a class-I synthetase. The activated amino acid is transferred to the 2'-OH group of a tyrosine-accetping tRNA. The 2'-O-aminoacyl-tRNA will ultimately migrate to the 3' position via transesterification.
Identifier: GO:0006437
Parent terms: is a tRNA aminoacylation for protein translation
Child terms with annotated genes: mitochondrial tyrosyl-tRNA aminoacylation (1)
